Phenotype: AV node cell action potential
Species: Danio rerio
Database: ZFIN single-gene phenotypes, by affected structure or process
Description: An action potential that occurs in an atrioventricular node cardiac muscle cell.
Identifier: GO:0086016
Synonyms: atrioventricular node cardiac muscle cell action potential; AV node cardiac muscle cell action potential
Parent terms: is a cardiac muscle cell action potential; part of AV node cell to bundle of His cell signaling
Child terms with annotated genes: membrane repolarization during AV node cell action potential (1)
Aspect: biological process

Genes whose perturbation gives this phenotype (2):
- mcu (mitochondrial calcium uniporter): (disrupted) mcu<la2434/la2434> ZDB-PUB-210112-3
- spen (spen family transcriptional repressor): (disrupted) AB/TU + MO2-spen ZDB-PUB-210209-2

Further genes annotated to more specific terms (1):
kcnh6a
